Structure: external naris epithelium
Species: Mus musculus
Database: Alliance of Genome Resources curated wild-type expression
Identifier: EMAPA:18596
Parent terms: is a naris epithelium; part of external naris
Aspect: anatomical structure

Genes expressed here (54):
- Six3os1 (SIX homeobox 3, opposite strand 1): (TS23, RNA in situ) PMID:21267068
- Nedd9 (neural precursor cell expressed, developmentally down-regulated gene 9): (TS23, RNA in situ) PMID:21267068
- Bnip3 (BCL2/adenovirus E1B interacting protein 3): (TS23, RNA in situ) PMID:21267068
- Fat2 (FAT atypical cadherin 2): (TS23, RNA in situ) PMID:21267068
- Actl6a (actin-like 6A): (TS23, RNA in situ) PMID:21267068
- Esrp2 (epithelial splicing regulatory protein 2): (TS23, RNA in situ) PMID:21267068
- Fras1 (Fraser extracellular matrix complex subunit 1): (TS23, RNA in situ) PMID:21267068
- Tpd52 (tumor protein D52): (TS23, RNA in situ) PMID:21267068
- Myh14 (myosin, heavy polypeptide 14): (TS23, RNA in situ) PMID:21267068
- Hs6st1 (heparan sulfate 6-O-sulfotransferase 1): (TS23, RNA in situ) PMID:21267068
- 2900026A02Rik (RIKEN cDNA 2900026A02 gene): (TS23, RNA in situ) PMID:21267068
- Tmprss11d (transmembrane protease, serine 11d): (TS23, RNA in situ) PMID:21267068
- Brme1 (break repair meiotic recombinase recruitment factor 1): (TS23, RNA in situ) PMID:21267068
- Arf4 (ARF GTPase 4): (TS23, RNA in situ) PMID:21267068
- Plekha1 (pleckstrin homology domain containing A1): (TS23, RNA in situ) PMID:21267068
- Gpx7 (glutathione peroxidase 7): (TS23, RNA in situ) PMID:21267068
- Serpinb5 (serine (or cysteine) peptidase inhibitor, clade B, member 5): (TS23, RNA in situ) PMID:21267068
- Crabp2 (cellular retinoic acid binding protein II): (TS23, RNA in situ) PMID:21267068
- Vav3 (vav guanine nucleotide exchange factor 3): (TS23, RNA in situ) PMID:21267068
- Lmod3 (leiomodin 3 (fetal)): (TS23, RNA in situ) PMID:21267068
- Jup (junction plakoglobin): (TS23, RNA in situ) PMID:21267068
- Cobl (cordon-bleu WH2 repeat): (TS23, RNA in situ) PMID:21267068
- Notch1 (notch 1): (TS23, RNA in situ) PMID:21267068
- Ncapg (non-SMC condensin I complex, subunit G): (TS23, RNA in situ) PMID:21267068
- Dsg2 (desmoglein 2): (TS23, RNA in situ) PMID:21267068
- Wdpcp (WD repeat containing planar cell polarity effector): (TS23, RNA in situ) PMID:21267068
- Pdcd4 (programmed cell death 4): (TS23, RNA in situ) PMID:21267068
- Utrn (utrophin): (TS23, RNA in situ) PMID:21267068
- Ide (insulin degrading enzyme): (TS23, RNA in situ) PMID:21267068
- Ttc22 (tetratricopeptide repeat domain 22): (TS23, RNA in situ) PMID:21267068
- Ccdc3 (coiled-coil domain containing 3): (TS23, RNA in situ) PMID:21267068
- Fam81a (family with sequence similarity 81, member A): (TS23, RNA in situ) PMID:21267068
- Ddhd1 (DDHD domain containing 1): (TS23, RNA in situ) PMID:21267068
- Prom2 (prominin 2): (TS23, RNA in situ) PMID:21267068
- Emp2 (epithelial membrane protein 2): (TS23, RNA in situ) PMID:21267068
- Syt1 (synaptotagmin I): (TS23, RNA in situ) PMID:21267068
- Nherf1 (NHERF family PDZ scaffold protein 1): (TS23, RNA in situ) PMID:21267068
- Slc6a15 (solute carrier family 6 (neurotransmitter transporter), member 15): (TS23, RNA in situ) PMID:21267068
- Has3 (hyaluronan synthase 3): (TS23, RNA in situ) PMID:21267068
- Ptpn3 (protein tyrosine phosphatase, non-receptor type 3): (TS23, RNA in situ) PMID:21267068
- Tmtc2 (transmembrane and tetratricopeptide repeat containing 2): (TS23, RNA in situ) PMID:21267068
- Dlx1 (distal-less homeobox 1): (TS23, RNA in situ) PMID:21267068
- Gclc (glutamate-cysteine ligase, catalytic subunit): (TS23, RNA in situ) PMID:21267068
- Stk10 (serine/threonine kinase 10): (TS23, RNA in situ) PMID:21267068
- Smarcd2 (SWI/SNF related BAF chromatin remodeling complex subunit D2): (TS23, RNA in situ) PMID:21267068
- Emb (embigin): (TS23, RNA in situ) PMID:21267068
- Prkci (protein kinase C, iota): (TS23, RNA in situ) PMID:21267068
- Tgm1 (transglutaminase 1, K polypeptide): (TS23, RNA in situ) PMID:21267068
- Nckap5 (NCK-associated protein 5): (TS23, RNA in situ) PMID:21267068
- Pfkp (phosphofructokinase, platelet): (TS23, RNA in situ) PMID:21267068
- Cxadr (coxsackie virus and adenovirus receptor): (TS23, RNA in situ) PMID:21267068
- Tmem184a (transmembrane protein 184a): (TS23, RNA in situ) PMID:21267068
- Firre (functional intergenic repeating RNA element): (TS23, RNA in situ) PMID:21267068
- Erbb3 (erb-b2 receptor tyrosine kinase 3): (TS23, RNA in situ) PMID:21267068
